# Ehlers-Danlos syndrome

Organism: Saccharomyces cerevisiae S288C
Source: Alliance of Genome Resources disease annotations
Evidence codes: IEA electronic annotation

A collagen disease that is characterized by extremely flexible joints, elastic skin, and excessive bruising caused by a heritable defect in collagen synthesis, which leads to marked healing difficulties. EDS has five cardinal signs, which may be present to some degree in all of the subtypes. These five cardinal signs are skin fragility, blood vessel fragility, skin hyperelasticity, joint hypermobility, and characteristic subcutaneous nodules.

Associated genes (1):
- YKE4 (Zn(2+) transporter YKE4): implicated via orthology, IEA based on SLC39A13 (Hsa)

Further genes annotated to more specific terms (1):
CCC2

Identifier: DOID:13359
Synonyms: cutis elastica; cutis hyperelastica; Ehlers Danlos Disease; elastic skin
Parent terms: is a syndrome; is a vascular hemostatic disease; is a collagen disease; is a Skin Abnormalities; is a Genetic Skin Diseases
Child terms with annotated genes: Ehlers-Danlos syndrome spondylodysplastic type 3 (1); occipital horn syndrome (1)
